Organism: Homo sapiens
Source: Enrichr library DisGeNET
Set type: genes associated with a disease
Resource: https://www.disgenet.org

Genes (366):
ABCB1, ABCB5, ABL1, ACP3, ACTB, ADM, AFF1, AFF3, AFF4, AHI1, AHRR, AICDA, AKT1, ALK, ALL1, ALOX5, ANG, ANKS1B, ANPEP, ANXA2, ARHGAP24, ARID5B, ARR3, ASIP, ASPA,
ASPG, ASPM, ATG5, ATM, ATN1, AUTS2, BAALC, BAX, BAZ2A, BCL11A, BCL2, BCL2L1, BCL2L11, BCL9, BCR, BIRC5, BLM, BLNK, BRCA1, BRCA2, BST1, BST2, BTG1, BTK, BTLA,
C3, CACNA1E, CALM2, CALM3, CAMKMT, CASP10, CASR, CCL18, CCL19, CCN2, CCR3, CCR6, CCR7, CD14, CD19, CD22, CD24, CD33, CD34, CD38, CD53, CD6, CD79B, CD80, CD86,
CDK2, CDKN1B, CDKN2A, CDKN2B, CDKN2D, CDR1, CDR3, CDX2, CEBPA, CEL, CES1, CHD8, CMD1B, COX7A2L, CP, CRLF2, CRP, CRY1, CSF2, CSF3, CSRP2, CXADR, CXADRP1, CXCL12, CXCL13,
CXCL8, CXCR4, CXCR5, CYP1A1, DAZAP1, DBA2, DBP, DCLRE1C, DHFR, DLL1, DNER, DUSP6, DUSP8, EBI3, EGR4, ELK3, ELN, ENPP1, EP300, EPHB2, EPOR, ETV6, ETV7, EVPL, EZH2,
F2R, F9, FANCB, FANCD2, FAT1, FCER2, FCGRT, FCN2, FGF13, FGFR1, FGFR3, FGFR4, FHIT, FLT3, FLT3LG, FOXM1, FOXP1, FPGS, FUT4, GAS7, GATA3, GATA4, GC, GHRH, GNA15,
GNE, GRIK2, GSTK1, GSTM1, GSTT1, HDAC1, HDAC3, HDAC7, HES5, HIF1A, HLA-C, HLA-DPB1, HLF, HOXA10, HOXA11, HOXA@, HSD17B4, HSP90AA1, IFNA1, IFNA13, IFNG, IGF2BP3, IGH, IGHD2-21, IGHJ4,
IGHJ6, IGHV3-11, IGHV3-69-1, IGHV3OR16-7, IGHV5-78, IGHV6-1, IGL, IKZF1, IL10, IL15, IL17D, IL18R1, IL1B, IL23A, IL23R, IL27, IL27RA, IL2RA, IL2RG, IL3, IL4, IL6, IL7, IL7R, INSR,
IRF4, ISG20, ITGAM, ITGB2, JAK2, JAK3, JCHAIN, KIT, KLF4, KMO, KMT2A, KRIT1, KRT20, LAG3, LARP1BP2, LBX1, LCP2, LEF1, LGALS3, LGMN, LHPP, LIG4, LMNA, LMO2, LOC102723407,
LONP1, LTA4H, LYZ, MAP2K7, MAPK1, MAPRE1, MAPRE2, MBL2, MCL1, MDK, MDM2, MEF2D, MIR1204, MIR125B1, MIR155, MIR15A, MIR181A1, MIR196B, MIR568, MME, MMP1, MOS, MPG, MPL, MPO,
MS4A1, MTHFR, MTSS1, MTTP, MXD3, MYC, MYCL, MYCN, MYDGF, NAMPT, NOTCH1, NOTCH3, NPPB, NR1I2, NR1I3, NR3C1, NRAS, NT5C2, NT5E, OPN1SW, OPRK1, P2RY8, PARP1, PARP9, PAX5,
PBX1, PCAT1, PCM1, PDGFRA, PDIK1L, PEG10, PGAP1, PHF6, PIM1, PIP4K2A, PKLR, PLA2G4A, PLAT, PLEKHG2, POLE4, POTEF, POU2AF1, PRKAR1A, PSEN1, PSMB6, PTEN, PTGS2, PTP4A2, PTPN11, PTPRC,
PWAR1, RAB5C, RAG1, RAG2, RARA, RCSD1, REG1A, REL, RFC1, RNASE3, RNU6-392P, ROPN1L, ROR1, RTEL1, RUNX1, SALL4, SELE, SELPLG, SFPQ, SLC19A1, SLC27A5, SLC3A2, SLC52A2, SLCO6A1, SMAD3,
SMN2, SMS, SNRPN, SNURF, SNX2, SPG7, SPN, SS18, STAT5A, STAT5B, STMN1, SYK, TARP, TBC1D9, TBL1XR1, TCF3, TCL1B, TELO2, TFRC, TMEM132D, TNF, TNFRSF13C, TP53, TP73, TPBG,
TPM1, TRA, TRBV20OR9-2, TRG, TRGC1, TRIM13, VEGFA, VPREB1, WNT16, WT1, WWC1, XBP1, YY1, ZAP70, ZC4H2, ZNF384

Gene list: Precursor B-cell lymphoblastic leukemia
